Transcription factor: GATAD2A (GATA zinc finger domain containing 2A) (part 4 of 4)
Species: Homo sapiens
Database: TFLink, small- and large-scale evidence

Targets, continued:
SLC14A2, SLC15A4, SLC16A1, SLC16A10, SLC16A14, SLC16A2, SLC16A3, SLC16A4, SLC16A5, SLC16A6, SLC16A7, SLC16A8, SLC16A9, SLC17A1, SLC17A2, SLC17A3, SLC17A5, SLC17A6, SLC17A7, SLC17A8, SLC17A9, SLC18A3, SLC18B1, SLC19A1, SLC19A2,
SLC19A3, SLC1A1, SLC1A2, SLC1A3, SLC1A4, SLC1A5, SLC1A6, SLC20A1, SLC20A2, SLC22A10, SLC22A11, SLC22A12, SLC22A15, SLC22A16, SLC22A17, SLC22A23, SLC22A25, SLC22A3, SLC22A31, SLC22A4, SLC22A5, SLC22A8, SLC22A9, SLC23A1, SLC23A2,
SLC24A1, SLC24A4, SLC24A5, SLC25A1, SLC25A10, SLC25A12, SLC25A13, SLC25A14, SLC25A15, SLC25A16, SLC25A17, SLC25A18, SLC25A19, SLC25A20, SLC25A21, SLC25A22, SLC25A23, SLC25A24, SLC25A25, SLC25A26, SLC25A27, SLC25A28, SLC25A29, SLC25A3, SLC25A30,
SLC25A32, SLC25A33, SLC25A35, SLC25A36, SLC25A37, SLC25A38, SLC25A39, SLC25A4, SLC25A40, SLC25A42, SLC25A43, SLC25A44, SLC25A45, SLC25A46, SLC25A48, SLC25A5, SLC25A51, SLC25A53, SLC25A6, SLC26A1, SLC26A11, SLC26A2, SLC26A3, SLC26A6, SLC26A7,
SLC27A1, SLC27A2, SLC27A3, SLC27A4, SLC27A5, SLC27A6, SLC28A1, SLC28A2, SLC29A1, SLC29A2, SLC29A3, SLC29A4, SLC2A1, SLC2A10, SLC2A11, SLC2A12, SLC2A13, SLC2A14, SLC2A2, SLC2A3, SLC2A4, SLC2A4RG, SLC2A6, SLC2A8, SLC2A9,
SLC30A1, SLC30A10, SLC30A3, SLC30A4, SLC30A5, SLC30A6, SLC30A7, SLC30A9, SLC31A1, SLC31A2, SLC33A1, SLC33A2, SLC34A1, SLC35A1, SLC35A3, SLC35A4, SLC35A5, SLC35B1, SLC35B2, SLC35B3, SLC35B4, SLC35C1, SLC35D1, SLC35D2, SLC35D3,
SLC35D4, SLC35E1, SLC35E2A, SLC35E2B, SLC35E3, SLC35E4, SLC35F1, SLC35F2, SLC35F3, SLC35F5, SLC35F6, SLC35G1, SLC35G6, SLC35H1, SLC36A1, SLC36A3, SLC36A4, SLC37A1, SLC37A2, SLC37A3, SLC38A1, SLC38A10, SLC38A11, SLC38A12, SLC38A2,
SLC38A4, SLC38A5, SLC38A6, SLC38A7, SLC38A8, SLC38A9, SLC39A1, SLC39A10, SLC39A11, SLC39A13, SLC39A14, SLC39A3, SLC39A4, SLC39A5, SLC39A6, SLC39A7, SLC39A8, SLC39A9, SLC3A2, SLC40A1, SLC41A1, SLC41A2, SLC41A3, SLC43A1, SLC43A2,
SLC43A3, SLC44A1, SLC44A2, SLC44A3, SLC44A4, SLC45A3, SLC45A4, SLC46A1, SLC47A1, SLC47A2, SLC48A1, SLC49A3, SLC49A4, SLC4A11, SLC4A1AP, SLC4A2, SLC4A3, SLC4A5, SLC4A7, SLC4A8, SLC50A1, SLC51A, SLC51B, SLC52A2, SLC52A3,
SLC5A10, SLC5A2, SLC5A3, SLC5A5, SLC5A6, SLC5A9, SLC60A1, SLC60A2, SLC61A1, SLC66A1, SLC66A1LP, SLC66A2, SLC66A3, SLC67A1, SLC67A2, SLC68A1, SLC6A11, SLC6A12, SLC6A13, SLC6A14, SLC6A15, SLC6A17, SLC6A20, SLC6A3, SLC6A4,
SLC6A6, SLC6A8, SLC6A9, SLC71A1, SLC71A2, SLC71A3P, SLC75A1, SLC7A1, SLC7A11, SLC7A2, SLC7A5, SLC7A6, SLC7A6OS, SLC7A7, SLC7A8, SLC7A9, SLC8A2, SLC8A3, SLC8B1, SLC9A1, SLC9A2, SLC9A3, SLC9A4, SLC9A5, SLC9A6,
SLC9A7, SLC9A8, SLC9B1, SLC9B2, SLC9D1, SLCO1C1, SLCO2A1, SLCO2B1, SLCO3A1, SLCO4A1, SLCO4C1, SLCO5A1, SLF1, SLF2, SLFN12, SLFN13, SLFN5, SLFNL1, SLIRP, SLIRP-OT1, SLIT1, SLITRK4, SLITRK5, SLITRK6, SLK,
SLMAP, SLPI, SLTM, SLU7, SLX4, SLX4IP, SLX9, SMAD1, SMAD2, SMAD3, SMAD4, SMAD5, SMAD6, SMAD7, SMAGP, SMAP1, SMAP2, SMARCA1, SMARCA2, SMARCA4, SMARCA5, SMARCAD1, SMARCAL1, SMARCB1, SMARCC1,
SMARCC2, SMARCD1, SMARCD2, SMARCD3, SMARCE1, SMC1A, SMC1B, SMC2, SMC3, SMC4, SMC5, SMCHD1, SMCO2, SMCO3, SMCO4, SMCR8, SMDT1, SMG1, SMG5, SMG6, SMG7, SMG8, SMG9, SMIM1, SMIM10L1,
SMIM10L2A, SMIM10L2B, SMIM12, SMIM13, SMIM14, SMIM15, SMIM19, SMIM20, SMIM22, SMIM26, SMIM28, SMIM30, SMIM35, SMIM43, SMIM5, SMIM7, SMIM8, SMKR1, SMLR1, SMN1, SMNDC1, SMO, SMOC1, SMOX, SMPD1,
SMPD2, SMPD3, SMPD4, SMPDL3B, SMS, SMTN, SMTNL2, SMU1, SMURF1, SMURF2, SMYD2, SMYD3, SMYD4, SMYD5, SNAI1, SNAI2, SNAI3, SNAP23, SNAP29, SNAP47, SNAP91, SNAPC1, SNAPC2, SNAPC3, SNAPC4,
SNAPC5, SNAPIN, SNCA, SNCAIP, SNCB, SNCG, SND1, SNED1, SNF8, SNIP1, SNN, SNORC, SNPH, SNRK, SNRNP200, SNRNP27, SNRNP35, SNRNP40, SNRNP48, SNRNP70, SNRPA, SNRPA1, SNRPB, SNRPB2, SNRPC,
SNRPD1, SNRPD2, SNRPD3, SNRPE, SNRPG, SNRPN, SNTB1, SNTB2, SNTG1, SNTG2, SNU13, SNUPN, SNURF, SNW1, SNX1, SNX10, SNX11, SNX12, SNX13, SNX14, SNX15, SNX16, SNX17, SNX18, SNX19,
SNX2, SNX21, SNX24, SNX25, SNX27, SNX29, SNX3, SNX30, SNX31, SNX32, SNX33, SNX4, SNX5, SNX6, SNX7, SNX8, SOAT1, SOBP, SOCS1, SOCS2, SOCS3, SOCS4, SOCS5, SOCS6, SOCS7,
SOD1, SOD2, SOHLH2, SON, SORBS1, SORBS2, SORBS3, SORCS2, SORCS3, SORD, SORL1, SORT1, SOS1, SOS2, SOSTDC1, SOWAHA, SOWAHB, SOWAHC, SOWAHD, SOX12, SOX13, SOX15, SOX17, SOX2, SOX21,
SOX30, SOX6, SOX7, SOX9, SP1, SP100, SP110, SP140, SP140L, SP2, SP3, SP4, SP5, SP6, SP7, SPA17, SPACA6, SPACA9, SPAG1, SPAG16, SPAG17, SPAG4, SPAG5, SPAG6, SPAG7,
SPAG8, SPAG9, SPAM1, SPANXB1, SPARC, SPART, SPAST, SPATA1, SPATA12, SPATA13, SPATA17, SPATA18, SPATA2, SPATA20, SPATA24, SPATA2L, SPATA31H1, SPATA31J1, SPATA32, SPATA33, SPATA4, SPATA45, SPATA6, SPATA6L, SPATA7,
SPATC1L, SPATS2, SPATS2L, SPC25, SPCS1, SPCS2, SPDEF, SPDL1, SPDYA, SPECC1, SPECC1L, SPEF1, SPEF2, SPEG, SPEN, SPESP1, SPG11, SPG21, SPG7, SPHK1, SPHK2, SPICE1, SPIDR, SPIN1, SPIN2B,
SPIN3, SPIN4, SPINDOC, SPINK13, SPINK2, SPINT1, SPINT2, SPIRE1, SPIRE2, SPMIP3, SPMIP4, SPMIP6, SPMIP8, SPNS1, SPNS2, SPOCD1, SPOCK1, SPOCK2, SPON2, SPOP, SPOPL, SPOUT1, SPP1, SPPL2A, SPPL2B,
SPPL3, SPR, SPRED1, SPRED2, SPRED3, SPRING, SPRTN, SPRY1, SPRY2, SPRY4, SPRYD3, SPRYD4, SPRYD7, SPSB1, SPSB2, SPSB4, SPTAN1, SPTB, SPTBN1, SPTBN4, SPTBN5, SPTLC1, SPTLC2, SPTSSA, SPTSSB,
SPTY2D1, SPX, SQLE, SQOR, SQSTM1, SRA1, SRARP, SRBD1, SRC, SRCAP, SRCIN1, SRD5A1, SRD5A3, SREBF1, SREBF2, SREK1, SREK1IP1, SRF, SRFBP1, SRGAP1, SRGAP2, SRGAP2B, SRGAP2C, SRGAP3, SRI,
SRM, SRMS, SRP14, SRP19, SRP54, SRP68, SRP9, SRPK1, SRPK2, SRPRA, SRPRB, SRR, SRRD, SRRM1, SRRM2, SRRM3, SRRM5, SRRT, SRSF1, SRSF10, SRSF11, SRSF12, SRSF2, SRSF3, SRSF4,
SRSF5, SRSF6, SRSF7, SRSF8, SRSF9, SRXN1, SS18, SS18L1, SS18L2, SSB, SSBP1, SSBP2, SSBP3, SSBP4, SSC4D, SSC5D, SSH2, SSH3, SSNA1, SSPN, SSPOP, SSR1, SSR2, SSR3, SSR4,
SSRP1, SST, SSTR2, SSTR3, SSTR5, SSU72, SSUH2, SSX2IP, ST13, ST14, ST18, ST20, ST3GAL1, ST3GAL2, ST3GAL3, ST3GAL4, ST3GAL5, ST3GAL6, ST6GAL1, ST6GAL2, ST6GALNAC1, ST6GALNAC2, ST6GALNAC3, ST6GALNAC4, ST6GALNAC5,
ST6GALNAC6, ST7, ST7L, ST8SIA1, ST8SIA6, STAB1, STAC, STAG1, STAG2, STAG3, STAM, STAM2, STAMBP, STAP2, STAR, STARD10, STARD13, STARD3, STARD3NL, STARD4, STARD5, STARD6, STARD7, STARD9, STAT1,
STAT2, STAT3, STAT4, STAT5B, STAT6, STAU1, STAU2, STC1, STC2, STEAP1, STEAP1B, STEAP2, STEAP3, STEAP4, STEEP1, STIL, STIM1, STIM2, STIMATE, STIMATE-MUSTN1, STIP1, STK10, STK11, STK11IP, STK16,
STK17A, STK17B, STK24, STK25, STK26, STK3, STK32B, STK32C, STK33, STK35, STK36, STK38, STK38L, STK39, STK4, STK40, STKLD1, STMN1, STMN2, STMN3, STMND1, STMP1, STN1, STOM, STOML1,
STOML2, STON2, STOX1, STOX2, STPG1, STPG2, STPG3, STPG4, STRA6, STRA8, STRADA, STRADB, STRAP, STRBP, STRIP1, STRIP2, STRN, STRN3, STRN4, STS, STT3A, STT3B, STUB1, STUM, STX10,
STX11, STX12, STX16, STX16-NPEPL1, STX17, STX18, STX19, STX1A, STX1B, STX2, STX3, STX4, STX5, STX6, STX7, STX8, STXBP1, STXBP2, STXBP3, STXBP4, STXBP5L, STXBP6, STYK1, STYX, STYXL1,
SUB1, SUCLA2, SUCLG2, SUCO, SUDS3, SUFU, SUGCT, SUGP1, SUGP2, SUGT1, SULF2, SULT1A1, SULT1A2, SULT1B1, SULT1C2, SULT1C4, SULT2A1, SULT2B1, SULT4A1, SULT6B1, SUMF1, SUMF2, SUMO1, SUMO2, SUMO3,
SUN1, SUN2, SUN3, SUOX, SUPT16H, SUPT3H, SUPT4H1, SUPT5H, SUPT6H, SUPT7L, SUPV3L1, SURF1, SURF2, SURF4, SURF6, SUSD1, SUSD2, SUSD4, SUSD5, SUSD6, SUV39H1, SUV39H2, SUZ12, SV2B, SV2C,
SVBP, SVEP1, SVIL, SVIP, SVOP, SVOPL, SWAP70, SWI5, SWSAP1, SWT1, SYAP1, SYBU, SYCE2, SYCE3, SYCP1, SYCP2, SYCP2L, SYDE1, SYDE2, SYF2, SYK, SYMPK, SYN1, SYN2, SYN3,
SYNC, SYNCRIP, SYNDIG1L, SYNE1, SYNE2, SYNE3, SYNE4, SYNGAP1, SYNGR1, SYNGR2, SYNGR3, SYNGR4, SYNJ1, SYNJ2, SYNJ2BP, SYNJ2BP-COX16, SYNM, SYNPO, SYNRG, SYP, SYPL1, SYPL2, SYS1, SYS1-DBNDD2, SYT1,
SYT10, SYT12, SYT14, SYT17, SYT2, SYT3, SYT4, SYT5, SYT6, SYT7, SYT8, SYTL1, SYTL2, SYTL3, SYTL4, SYVN1, SZRD1, SZT2, TAB1, TAB2, TAB3, TACC1, TACC2, TACC3, TACO1,
TADA1, TADA3, TAF1, TAF10, TAF11, TAF12, TAF13, TAF15, TAF1A, TAF1B, TAF1C, TAF1D, TAF2, TAF3, TAF4, TAF4B, TAF5, TAF5L, TAF6, TAF6L, TAF7, TAF8, TAF9, TAFA2, TAFA4,
TAFA5, TAFAZZIN, TAGLN, TAGLN2, TALDO1, TAMM41, TANC2, TANGO2, TANGO6, TANK, TAOK1, TAOK2, TAOK3, TAP1, TAP2, TAPBP, TAPBPL, TAPT1, TARBP1, TARBP2, TARDBP, TARS1, TARS2, TARS3, TAS1R1,
TAS2R14, TAS2R3, TAS2R5, TASOR, TASOR2, TASP1, TAT, TATDN1, TATDN2, TATDN3, TAX1BP1, TAX1BP3, TBC1D1, TBC1D10A, TBC1D10B, TBC1D10C, TBC1D12, TBC1D13, TBC1D14, TBC1D15, TBC1D16, TBC1D17, TBC1D19, TBC1D2, TBC1D20,
TBC1D22A, TBC1D23, TBC1D24, TBC1D25, TBC1D2B, TBC1D30, TBC1D31, TBC1D32, TBC1D4, TBC1D5, TBC1D7, TBC1D8, TBC1D8B, TBC1D9, TBC1D9B, TBCB, TBCC, TBCCD1, TBCD, TBCE, TBCEL, TBCK, TBK1, TBKBP1, TBL1X,
TBL1XR1, TBL2, TBL3, TBP, TBPL1, TBX1, TBX10, TBX15, TBX18, TBX2, TBX20, TBX21, TBX3, TBX6, TBXA2R, TBXAS1, TC2N, TCAF1, TCAF2C, TCAIM, TCEA1, TCEA2, TCEA3, TCEAL3, TCEAL4,
TCEAL8, TCEANC, TCEANC2, TCERG1, TCF12, TCF19, TCF20, TCF24, TCF25, TCF3, TCF4, TCF7, TCF7L1, TCF7L2, TCFL5, TCHHL1, TCHP, TCIM, TCIRG1, TCN2, TCOF1, TCP1, TCP11, TCP11L1, TCP11L2,
TCTA, TCTN1, TCTN2, TCTN3, TDG, TDP1, TDP2, TDRD10, TDRD12, TDRD3, TDRD7, TDRKH, TDRP, TEAD1, TEAD2, TEAD3, TEAD4, TEC, TECPR1, TECPR2, TECR, TECRL, TEDC1, TEDC2, TEF,
TEFM, TEKT4, TELO2, TEN1, TENM2, TENM3, TENM4, TENT2, TENT4A, TENT4B, TENT5A, TENT5B, TENT5C, TENT5D, TEP1, TEPSIN, TERF1, TERF2, TERF2IP, TES, TESC, TESK1, TESMIN, TET1, TET2,
TET3, TEX10, TEX12, TEX13D, TEX14, TEX15, TEX2, TEX22, TEX261, TEX264, TEX30, TEX38, TEX48, TEX53, TEX55, TEX9, TF, TFAM, TFAP2A, TFAP2B, TFAP2C, TFAP2E, TFAP4, TFB1M, TFB2M,
TFCP2, TFCP2L1, TFDP1, TFDP2, TFE3, TFEB, TFEC, TFF1, TFF2, TFF3, TFG, TFIP11, TFPI, TFPI2, TFPT, TFR2, TFRC, TG, TGDS, TGFA, TGFB1, TGFB1I1, TGFB2, TGFB3, TGFBI,
TGFBR1, TGFBR2, TGFBR3, TGFBR3L, TGFBRAP1, TGIF1, TGIF2, TGIF2-RAB5IF, TGM2, TGM4, TGM5, TGOLN2, TGS1, THADA, THAP1, THAP10, THAP11, THAP12, THAP2, THAP3, THAP4, THAP5, THAP6, THAP7, THAP8,
THAP9, THBS1, THBS3, THBS4, THEM4, THEM6, THEMIS2, THG1L, THNSL1, THNSL2, THOC1, THOC2, THOC3, THOC5, THOC6, THOC7, THOP1, THPO, THRA, THRAP3, THRB, THRSP, THSD4, THSD7A, THSD7B,
THTPA, THUMPD1, THUMPD2, THUMPD3, THY1, THYN1, TIA1, TIAL1, TIAM1, TIAM2, TICAM1, TICAM2, TICRR, TIFA, TIGAR, TIGD1, TIGD2, TIGD3, TIGD4, TIGD5, TIGD6, TIGD7, TIGIT, TIMCC, TIMELESS,
TIMM10, TIMM10B, TIMM13, TIMM17A, TIMM21, TIMM22, TIMM23, TIMM23B, TIMM29, TIMM44, TIMM50, TIMM8A, TIMM8B, TIMM9, TIMMDC1, TIMP1, TIMP2, TIMP3, TINAG, TINAGL1, TINF2, TIPARP, TIPE1, TIPE2, TIPE3,
TIPIN, TIPRL, TIRAP, TJAP1, TJP1, TJP2, TJP3, TK1, TK2, TKFC, TKT, TKTL1, TLCD1, TLCD2, TLCD3A, TLCD3B, TLCD4, TLCD4-RWDD3, TLCD5, TLDC2, TLE1, TLE2, TLE3, TLE4, TLE5,
TLE6, TLK1, TLK2, TLL2, TLN1, TLN2, TLNRD1, TLR1, TLR10, TLR3, TLR5, TLR6, TLR9, TLX1, TLX2, TM2D1, TM2D2, TM2D3, TM4SF1, TM4SF19, TM4SF4, TM4SF5, TM6SF1, TM6SF2, TM7SF2,
TM7SF3, TM9SF1, TM9SF2, TM9SF3, TM9SF4, TMA16, TMA7, TMBIM1, TMBIM4, TMBIM6, TMC1, TMC4, TMC6, TMC7, TMC8, TMCC1, TMCC2, TMCC3, TMCO1, TMCO2, TMCO4, TMCO6, TMED1, TMED10, TMED2,
TMED3, TMED4, TMED5, TMED6, TMED7, TMED8, TMED9, TMEFF1, TMEFF2, TMEM101, TMEM102, TMEM105, TMEM106A, TMEM106B, TMEM107, TMEM108, TMEM109, TMEM11, TMEM115, TMEM116, TMEM117, TMEM120B, TMEM121, TMEM121B, TMEM123,
TMEM125, TMEM126A, TMEM126B, TMEM127, TMEM128, TMEM129, TMEM131, TMEM131L, TMEM132A, TMEM134, TMEM135, TMEM138, TMEM139, TMEM140, TMEM141, TMEM143, TMEM144, TMEM145, TMEM147, TMEM14A, TMEM14B, TMEM14C, TMEM14EP, TMEM150A, TMEM150B,
TMEM150C, TMEM154, TMEM156, TMEM158, TMEM160, TMEM161A, TMEM161B, TMEM164, TMEM165, TMEM167B, TMEM168, TMEM169, TMEM17, TMEM170A, TMEM170B, TMEM174, TMEM175, TMEM177, TMEM178A, TMEM178B, TMEM179, TMEM179B, TMEM18, TMEM181, TMEM182,
TMEM183A, TMEM184A, TMEM184B, TMEM184C, TMEM185A, TMEM185B, TMEM186, TMEM187, TMEM191B, TMEM191C, TMEM192, TMEM198, TMEM200A, TMEM201, TMEM203, TMEM205, TMEM208, TMEM209, TMEM212, TMEM214, TMEM216, TMEM217, TMEM218, TMEM219, TMEM220,
TMEM221, TMEM222, TMEM223, TMEM225B, TMEM230, TMEM232, TMEM234, TMEM237, TMEM238, TMEM239, TMEM242, TMEM243, TMEM244, TMEM245, TMEM247, TMEM248, TMEM25, TMEM250, TMEM253, TMEM254, TMEM255A, TMEM255B, TMEM256, TMEM256-PLSCR3, TMEM258,
TMEM259, TMEM260, TMEM263, TMEM266, TMEM267, TMEM268, TMEM272, TMEM273, TMEM33, TMEM35B, TMEM37, TMEM38A, TMEM38B, TMEM39A, TMEM39B, TMEM40, TMEM41A, TMEM41B, TMEM42, TMEM43, TMEM44, TMEM45A, TMEM47, TMEM50A, TMEM50B,
TMEM51, TMEM52, TMEM52B, TMEM53, TMEM54, TMEM59, TMEM59L, TMEM60, TMEM62, TMEM63A, TMEM63B, TMEM63C, TMEM64, TMEM65, TMEM67, TMEM68, TMEM69, TMEM70, TMEM71, TMEM72, TMEM74, TMEM74B, TMEM79, TMEM82, TMEM86A,
TMEM87A, TMEM87B, TMEM8B, TMEM9, TMEM91, TMEM94, TMEM97, TMEM98, TMEM9B, TMF1, TMIGD3, TMLHE, TMOD1, TMOD2, TMOD3, TMPO, TMPPE, TMPRSS12, TMPRSS13, TMPRSS3, TMPRSS4, TMPRSS6, TMPRSS7, TMPRSS9, TMSB10,
TMSB4X, TMT1A, TMT1B, TMTC1, TMTC2, TMTC3, TMTC4, TMUB1, TMUB2, TMX1, TMX2, TMX3, TMX4, TNC, TNFAIP1, TNFAIP2, TNFAIP3, TNFAIP8, TNFRSF10A, TNFRSF10B, TNFRSF10C, TNFRSF10D, TNFRSF11A, TNFRSF11B, TNFRSF12A,
TNFRSF14, TNFRSF19, TNFRSF1A, TNFRSF1B, TNFRSF21, TNFRSF9, TNFSF10, TNFSF13, TNFSF14, TNFSF15, TNFSF18, TNFSF4, TNFSF9, TNIK, TNIP1, TNIP2, TNIP3, TNK1, TNK2, TNKS, TNKS2, TNNC1, TNNI1, TNNI2, TNNI3,
TNNI3K, TNNT1, TNNT2, TNNT3, TNPO1, TNPO2, TNPO3, TNRC18, TNRC6A, TNRC6B, TNRC6C, TNS1, TNS2, TNS3, TNS4, TNXB, TOB1, TOB2, TOE1, TOGARAM1, TOGARAM2, TOLLIP, TOM1, TOM1L1, TOM1L2,
TOMM20, TOMM20L, TOMM22, TOMM34, TOMM40, TOMM40L, TOMM5, TOMM6, TOMM7, TOMM70, TONSL, TOP1MT, TOP2A, TOP2B, TOP3A, TOP3B, TOP6BL, TOPAZ1, TOPBP1, TOPORS, TOR1A, TOR1AIP1, TOR1AIP2, TOR1B, TOR2A,
TOR4A, TOX, TOX4, TP53, TP53BP1, TP53BP2, TP53I11, TP53I13, TP53I3, TP53INP1, TP53INP2, TP53RK, TP53TG5, TP63, TP73, TPBG, TPBGL, TPCN1, TPCN2, TPD52, TPD52L1, TPD52L2, TPGS1, TPGS2, TPH2,
TPI1, TPK1, TPM1, TPM3, TPM4, TPMT, TPP1, TPP2, TPPP, TPPP3, TPR, TPRA1, TPRG1, TPRG1L, TPRKB, TPRN, TPSG1, TPST1, TPST2, TPT1, TPX2, TRA2A, TRA2B, TRABD, TRABD2A,
TRABD2B, TRADD, TRAF1, TRAF2, TRAF3, TRAF3IP2, TRAF3IP3, TRAF4, TRAF5, TRAF6, TRAF7, TRAFD1, TRAIP, TRAJ3, TRAJ59, TRAJ61, TRAJ7, TRAK1, TRAK2, TRAM1, TRAM1L1, TRAM2, TRAP1, TRAPPC1, TRAPPC10,
TRAPPC11, TRAPPC12, TRAPPC13, TRAPPC14, TRAPPC2, TRAPPC2B, TRAPPC2L, TRAPPC3, TRAPPC4, TRAPPC5, TRAPPC6B, TRAPPC8, TRAPPC9, TRAV13-1, TRAV13-2, TRAV2, TRAV27, TRAV36DV7, TRAV40, TRAV41, TRAV5, TRAV8-3, TRBV12-4, TRBV13, TRBV14,
TRBV20-1, TRBV30, TRBV5-1, TRBV7-3, TRBV7-9, TRBV9, TRDMT1, TREML1, TRERF1, TREX1, TREX2, TRGV1, TRGV2, TRGV4, TRHDE, TRIAP1, TRIB1, TRIB2, TRIB3, TRIM11, TRIM13, TRIM14, TRIM15, TRIM16, TRIM16L,
TRIM17, TRIM21, TRIM23, TRIM24, TRIM25, TRIM26, TRIM27, TRIM28, TRIM29, TRIM3, TRIM31, TRIM32, TRIM33, TRIM35, TRIM36, TRIM37, TRIM38, TRIM39, TRIM4, TRIM40, TRIM41, TRIM44, TRIM45, TRIM46, TRIM47,
TRIM5, TRIM50, TRIM52, TRIM54, TRIM56, TRIM58, TRIM59, TRIM6, TRIM6-TRIM34, TRIM62, TRIM64C, TRIM65, TRIM67, TRIM68, TRIM69, TRIM7, TRIM71, TRIM72, TRIM74, TRIM8, TRIM9, TRIO, TRIOBP, TRIP10, TRIP11,
TRIP12, TRIP13, TRIP4, TRIP6, TRIQK, TRIR, TRIT1, TRMO, TRMT1, TRMT10A, TRMT10B, TRMT10C, TRMT11, TRMT112, TRMT13, TRMT1L, TRMT2A, TRMT44, TRMT5, TRMT6, TRMT61A, TRMT61B, TRMT9B, TRMU, TRNAU1AP,
TRNP1, TRNT1, TRO, TRPC1, TRPC3, TRPC4, TRPC4AP, TRPC6, TRPM1, TRPM2, TRPM3, TRPM4, TRPM7, TRPM8, TRPS1, TRPV2, TRPV3, TRRAP, TRUB1, TRUB2, TSACC, TSC1, TSC2, TSC22D1, TSC22D2,
TSC22D3, TSC22D4, TSEN15, TSEN2, TSEN34, TSEN54, TSFM, TSG101, TSGA10, TSGA10IP, TSHR, TSHZ1, TSHZ2, TSKS, TSKU, TSLIG1, TSLIG2, TSLIG3A, TSLIG3B, TSLIG3C, TSN, TSNARE1, TSNAX, TSNAX-DISC1, TSNAXIP1,
TSPAN1, TSPAN10, TSPAN12, TSPAN13, TSPAN14, TSPAN15, TSPAN17, TSPAN18, TSPAN19, TSPAN2, TSPAN3, TSPAN31, TSPAN33, TSPAN4, TSPAN6, TSPAN7, TSPAN8, TSPAN9, TSPO, TSPOAP1, TSPYL4, TSPYL5, TSR1, TSR2, TSR3,
TSSC4, TSSK2, TSSK3, TSSK6, TST, TSTD1, TSTD2, TSTD3P, TTBK1, TTBK2, TTC1, TTC12, TTC13, TTC14, TTC16, TTC17, TTC19, TTC21A, TTC21B, TTC23, TTC23L, TTC24, TTC27, TTC28, TTC3,
TTC31, TTC32, TTC33, TTC34, TTC38, TTC39A, TTC39B, TTC39C, TTC4, TTC5, TTC6, TTC7A, TTC7B, TTC8, TTC9, TTC9C, TTF1, TTF2, TTI1, TTI2, TTK, TTL, TTLL1, TTLL10, TTLL11,
TTLL12, TTLL13, TTLL3, TTLL4, TTLL5, TTLL6, TTLL7, TTLL8, TTLL9, TTPA, TTPAL, TTR, TTYH1, TTYH2, TTYH3, TUB, TUBA1A, TUBA1B, TUBA1C, TUBA4A, TUBB, TUBB2A, TUBB2B, TUBB3, TUBB4A,
TUBB4B, TUBB6, TUBB8, TUBD1, TUBE1, TUBG1, TUBG2, TUBGCP2, TUBGCP3, TUBGCP4, TUBGCP5, TUBGCP6, TUFM, TUFT1, TULP3, TULP4, TUSC1, TUSC2, TUSC3, TUT1, TUT4, TUT7, TVP23B, TVP23C, TWF1,
TWF2, TWIST1, TWNK, TWSG1, TXK, TXLNA, TXLNG, TXN, TXN2, TXNDC11, TXNDC12, TXNDC15, TXNDC17, TXNDC5, TXNDC9, TXNIP, TXNL1, TXNL4A, TXNL4B, TXNRD1, TXNRD2, TXNRD3, TYK2, TYMP, TYMS,
TYRO3, TYRP1, TYSND1, TYW1, TYW1B, TYW2, TYW3, TYW5, TZMP1, U2AF1L4, U2AF2, U2SURP, UACA, UAP1, UBA1, UBA2, UBA3, UBA5, UBA52, UBA6, UBA7, UBAC1, UBAC2, UBALD1, UBALD2,
UBAP1, UBAP1L, UBAP2, UBAP2L, UBASH3B, UBB, UBC, UBE2A, UBE2B, UBE2C, UBE2D1, UBE2D2, UBE2D3, UBE2D4, UBE2E1, UBE2E2, UBE2E3, UBE2F, UBE2F-SCLY, UBE2G1, UBE2G2, UBE2H, UBE2I, UBE2J1, UBE2J2,
UBE2K, UBE2L3, UBE2L5, UBE2L6, UBE2M, UBE2N, UBE2O, UBE2Q1, UBE2Q2, UBE2Q2P16, UBE2R2, UBE2S, UBE2T, UBE2U, UBE2V1, UBE2V2, UBE2W, UBE2Z, UBE3A, UBE3B, UBE3C, UBE3D, UBE4A, UBE4B, UBFD1,
UBIAD1, UBL3, UBL4A, UBL5, UBL7, UBLCP1, UBN1, UBN2, UBOX5, UBP1, UBQLN1, UBQLN2, UBQLN4, UBR1, UBR2, UBR3, UBR4, UBR5, UBR7, UBTD1, UBTD2, UBTF, UBXN1, UBXN2A, UBXN2B,
UBXN4, UBXN6, UBXN7, UBXN8, UCHL3, UCHL5, UCK1, UCK2, UCKL1, UCMA, UCN2, UCP1, UCP2, UEVLD, UFC1, UFD1, UFL1, UFM1, UFSP1, UFSP2, UGCG, UGDH, UGGT1, UGGT2, UGP2,
UGT1A6, UGT2A3, UGT2B10, UGT2B11, UGT2B4, UGT2B7, UGT8, UHMK1, UHRF1, UHRF2, UIMC1, ULBP2, ULBP3, ULK1, ULK2, ULK3, ULK4, UMAD1, UMOD, UMODL1, UMPS, UNC119, UNC119B, UNC13A, UNC13B,
UNC13D, UNC45A, UNC50, UNC5A, UNC5B, UNC5C, UNC5CL, UNC79, UNC80, UNC93B1, UNG, UNK, UNKL, UPF1, UPF2, UPF3A, UPF3B, UPK2, UPK3B, UPK3BL1, UPP1, UPP2, UPRT, UQCC1, UQCC2,
UQCC3, UQCC4, UQCC5, UQCC6, UQCR10, UQCR11, UQCRB, UQCRC1, UQCRC2, UQCRFS1, UQCRH, UQCRQ, URB1, URB2, URGCP, URGCP-MRPS24, URI1, URM1, UROD, UROS, USB1, USE1, USF1, USF2, USF3,
USH1G, USHBP1, USO1, USP1, USP10, USP11, USP12, USP13, USP14, USP15, USP16, USP18, USP19, USP2, USP20, USP21, USP22, USP24, USP25, USP27X, USP28, USP3, USP30, USP31, USP32,
USP33, USP34, USP35, USP36, USP37, USP38, USP39, USP4, USP40, USP42, USP43, USP44, USP45, USP46, USP47, USP48, USP49, USP5, USP53, USP54, USP7, USP8, USP9X, USP9Y, USPL1,
UST, UTP11, UTP14A, UTP14C, UTP15, UTP18, UTP23, UTP25, UTP3, UTP4, UTP6, UTRN, UTS2B, UTS2R, UVRAG, UVSSA, UXS1, UXT, VAC14, VAMP1, VAMP2, VAMP4, VAMP7, VAMP8, VANGL1,
VANGL2, VAPA, VAPB, VARS1, VARS2, VASH1, VASH2, VASN, VASP, VAT1L, VAV1, VAV2, VAV3, VAX2, VCAN, VCF1, VCF2, VCL, VCP, VCPIP1, VCPKMT, VDAC1, VDAC2, VDAC3, VDR,
VEGFA, VEGFD, VEPH1, VEZF1, VEZT, VGF, VGLL1, VGLL2, VGLL3, VGLL4, VHL, VIL1, VILL, VIM, VIPAS39, VIPR1, VIPR2, VIRMA, VIT, VKORC1, VLDLR, VMA12, VMA21, VMA22, VMAC,
VMP1, VNN2, VNN3P, VOPP1, VPS11, VPS13A, VPS13B, VPS13C, VPS13D, VPS16, VPS18, VPS25, VPS26A, VPS26B, VPS26C, VPS28, VPS29, VPS33A, VPS33B, VPS35, VPS35L, VPS36, VPS37A, VPS37B, VPS37C,
VPS37D, VPS39, VPS41, VPS45, VPS4A, VPS50, VPS51, VPS52, VPS53, VPS54, VPS72, VPS8, VPS9D1, VRK1, VRK2, VRK3, VRTN, VSIG1, VSIG10, VSIG10L, VSIR, VSNL1, VSTM2A, VSTM2B, VSTM5,
VTA1, VTCN1, VTI1A, VTI1B, VTN, VWA1, VWA2, VWA3A, VWA3B, VWA5A, VWA5B2, VWA7, VWA8, VWC2L, VWCE, VWDE, VXN, WAC, WAPL, WARS1, WARS2, WASF1, WASF2, WASF3, WASHC2A,
WASHC2C, WASHC3, WASHC4, WASHC5, WASL, WBP1, WBP11, WBP1L, WBP2, WBP2NL, WBP4, WDCP, WDFY1, WDFY2, WDFY3, WDHD1, WDPCP, WDR1, WDR11, WDR12, WDR13, WDR18, WDR19, WDR20, WDR24,
WDR25, WDR26, WDR27, WDR3, WDR31, WDR33, WDR35, WDR36, WDR37, WDR38, WDR4, WDR41, WDR43, WDR44, WDR45, WDR45B, WDR46, WDR47, WDR48, WDR5, WDR53, WDR54, WDR55, WDR59, WDR5B,
WDR6, WDR62, WDR64, WDR7, WDR70, WDR73, WDR74, WDR75, WDR76, WDR77, WDR81, WDR82, WDR83, WDR83OS, WDR87, WDR89, WDR90, WDR91, WDR93, WDSUB1, WDTC1, WEE1, WFDC2, WFDC3, WFIKKN1,
WHR1, WHRN, WIPF1, WIPF2, WIPF3, WIPI1, WIPI2, WIZ, WLS, WNK1, WNK2, WNK4, WNT1, WNT10A, WNT10B, WNT11, WNT16, WNT2, WNT2B, WNT3, WNT4, WNT5A, WNT5B, WNT6, WNT7A,
WNT7B, WNT9A, WNT9B, WRAP53, WRAP73, WRN, WRNIP1, WSB1, WSB2, WSCD1, WSCD2, WT1, WTAP, WTIP, WWC1, WWC2, WWC3, WWOX, WWP1, WWP2, WWTR1, XAB2, XAF1, XBP1, XDH,
XIAP, XIRP2, XK, XKR4, XKR5, XKR7, XKR8, XKR9, XKRX, XPA, XPC, XPNPEP1, XPNPEP3, XPO1, XPO4, XPO5, XPO6, XPO7, XPOT, XPR1, XRCC1, XRCC2, XRCC3, XRCC5, XRCC6,
XRN1, XRN2, XRRA1, XTBD1, XXYLT1, XYLB, XYLT1, XYLT2, YAE1, YAF2, YAP1, YARS1, YARS2, YBEY, YBX1, YBX2, YBX3, YDJC, YEATS2, YES1, YIF1A, YIF1B, YIPF1, YIPF2, YIPF3,
YIPF4, YIPF5, YIPF6, YIPF7, YJEFN3, YJU2, YJU2B, YKT6, YLPM1, YME1L1, YOD1, YPEL1, YPEL2, YPEL3, YPEL5, YRDC, YTHDC1, YTHDC2, YTHDF1, YTHDF2, YTHDF3, YWHAB, YWHAE, YWHAG, YWHAH,
YWHAQ, YWHAZ, YY1, YY1AP1, ZACN, ZAP70, ZAR1L, ZBBX, ZBED1, ZBED11, ZBED3, ZBED4, ZBED5, ZBED6, ZBED8, ZBED8L, ZBP1, ZBTB1, ZBTB10, ZBTB11, ZBTB12, ZBTB14, ZBTB16, ZBTB17, ZBTB18,
ZBTB20, ZBTB21, ZBTB22, ZBTB24, ZBTB25, ZBTB26, ZBTB3, ZBTB33, ZBTB34, ZBTB35, ZBTB37, ZBTB38, ZBTB39, ZBTB4, ZBTB40, ZBTB41, ZBTB42, ZBTB43, ZBTB44, ZBTB45, ZBTB46, ZBTB47, ZBTB48, ZBTB49, ZBTB5,
ZBTB6, ZBTB7A, ZBTB7B, ZBTB7C, ZBTB8A, ZBTB8B, ZBTB9, ZC2HC1A, ZC2HC1C, ZC3H10, ZC3H11A, ZC3H12A, ZC3H12C, ZC3H12D, ZC3H13, ZC3H14, ZC3H15, ZC3H18, ZC3H3, ZC3H4, ZC3H6, ZC3H7A, ZC3H7B, ZC3H8, ZC3HAV1,
ZC3HAV1L, ZC3HC1, ZC4H2, ZCCHC14, ZCCHC17, ZCCHC18, ZCCHC2, ZCCHC24, ZCCHC4, ZCCHC7, ZCCHC8, ZCCHC9, ZCRB1, ZCWPW1, ZCWPW2, ZDHHC1, ZDHHC11, ZDHHC12, ZDHHC13, ZDHHC14, ZDHHC16, ZDHHC17, ZDHHC18, ZDHHC19, ZDHHC2,
ZDHHC20, ZDHHC21, ZDHHC22, ZDHHC23, ZDHHC24, ZDHHC3, ZDHHC4, ZDHHC5, ZDHHC6, ZDHHC7, ZDHHC8, ZDHHC9, ZEB1, ZEB2, ZER1, ZFAND1, ZFAND2A, ZFAND2B, ZFAND3, ZFAND4, ZFAND5, ZFAND6, ZFAT, ZFC3H1, ZFHX2,
ZFHX3, ZFP1, ZFP14, ZFP2, ZFP3, ZFP30, ZFP36, ZFP36L1, ZFP36L2, ZFP37, ZFP41, ZFP57, ZFP62, ZFP64, ZFP69, ZFP69B, ZFP82, ZFP90, ZFP91, ZFP91-CNTF, ZFP92, ZFPL1, ZFPM1, ZFPM2, ZFR,
ZFR2, ZFTA, ZFTRAF1, ZFX, ZFYVE1, ZFYVE16, ZFYVE19, ZFYVE26, ZFYVE27, ZFYVE28, ZFYVE9, ZG16B, ZGPAT, ZGRF1, ZHX1, ZHX1-C8orf76, ZHX2, ZHX3, ZIC1, ZIC2, ZIC3, ZIC4, ZIK1, ZKSCAN1, ZKSCAN2,
ZKSCAN3, ZKSCAN4, ZKSCAN7, ZKSCAN8, ZMAT1, ZMAT2, ZMAT3, ZMAT4, ZMAT5, ZMIZ1, ZMIZ2, ZMPSTE24, ZMYM1, ZMYM2, ZMYM3, ZMYM4, ZMYM5, ZMYM6, ZMYND10, ZMYND11, ZMYND12, ZMYND19, ZMYND8, ZNF10, ZNF100,
ZNF101, ZNF106, ZNF107, ZNF112, ZNF114, ZNF117, ZNF12, ZNF121, ZNF124, ZNF132, ZNF133, ZNF134, ZNF135, ZNF136, ZNF138, ZNF140, ZNF141, ZNF142, ZNF143, ZNF146, ZNF148, ZNF155, ZNF16, ZNF160, ZNF165,
ZNF169, ZNF17, ZNF174, ZNF175, ZNF177, ZNF18, ZNF180, ZNF181, ZNF184, ZNF185, ZNF189, ZNF19, ZNF195, ZNF197, ZNF2, ZNF20, ZNF200, ZNF202, ZNF205, ZNF207, ZNF212, ZNF213, ZNF215, ZNF217, ZNF219,
ZNF221, ZNF222, ZNF223, ZNF224, ZNF225, ZNF226, ZNF227, ZNF229, ZNF23, ZNF230, ZNF232, ZNF233, ZNF234, ZNF235, ZNF236, ZNF239, ZNF24, ZNF248, ZNF25, ZNF250, ZNF251, ZNF253, ZNF256, ZNF26, ZNF260,
ZNF263, ZNF264, ZNF266, ZNF267, ZNF268, ZNF273, ZNF274, ZNF275, ZNF276, ZNF277, ZNF28, ZNF280A, ZNF280C, ZNF280D, ZNF281, ZNF282, ZNF283, ZNF284, ZNF285, ZNF286A, ZNF286B, ZNF287, ZNF292, ZNF3, ZNF30,
ZNF300, ZNF302, ZNF304, ZNF311, ZNF316, ZNF317, ZNF318, ZNF319, ZNF32, ZNF320, ZNF321P, ZNF322, ZNF324, ZNF324B, ZNF326, ZNF329, ZNF331, ZNF333, ZNF335, ZNF337, ZNF33A, ZNF33B, ZNF34, ZNF341, ZNF343,
ZNF345, ZNF346, ZNF35, ZNF350, ZNF354A, ZNF354B, ZNF354C, ZNF358, ZNF362, ZNF365, ZNF37A, ZNF382, ZNF383, ZNF384, ZNF385A, ZNF385B, ZNF385C, ZNF391, ZNF394, ZNF395, ZNF396, ZNF397, ZNF398, ZNF404, ZNF408,
ZNF41, ZNF410, ZNF414, ZNF416, ZNF417, ZNF418, ZNF419, ZNF420, ZNF423, ZNF425, ZNF426, ZNF428, ZNF429, ZNF43, ZNF430, ZNF431, ZNF432, ZNF433, ZNF436, ZNF438, ZNF439, ZNF44, ZNF440, ZNF441, ZNF442,
ZNF443, ZNF444, ZNF445, ZNF446, ZNF449, ZNF45, ZNF451, ZNF454, ZNF460, ZNF461, ZNF462, ZNF467, ZNF468, ZNF471, ZNF473, ZNF479, ZNF48, ZNF480, ZNF483, ZNF484, ZNF485, ZNF487, ZNF488, ZNF490, ZNF491,
ZNF492, ZNF493, ZNF496, ZNF497, ZNF500, ZNF501, ZNF502, ZNF503, ZNF507, ZNF510, ZNF511, ZNF511-PRAP1, ZNF512, ZNF512B, ZNF513, ZNF514, ZNF516, ZNF517, ZNF518A, ZNF518B, ZNF519, ZNF521, ZNF524, ZNF525, ZNF526,
ZNF527, ZNF528, ZNF529, ZNF530, ZNF532, ZNF536, ZNF540, ZNF543, ZNF544, ZNF546, ZNF547, ZNF548, ZNF549, ZNF550, ZNF551, ZNF554, ZNF555, ZNF556, ZNF557, ZNF558, ZNF559, ZNF560, ZNF561, ZNF562, ZNF563,
ZNF564, ZNF565, ZNF566, ZNF567, ZNF568, ZNF569, ZNF57, ZNF570, ZNF571, ZNF572, ZNF573, ZNF574, ZNF575, ZNF576, ZNF577, ZNF578, ZNF579, ZNF580, ZNF581, ZNF582, ZNF583, ZNF584, ZNF585A, ZNF585B, ZNF586,
ZNF587, ZNF587B, ZNF589, ZNF592, ZNF593, ZNF594, ZNF596, ZNF598, ZNF599, ZNF600, ZNF605, ZNF606, ZNF607, ZNF608, ZNF609, ZNF610, ZNF611, ZNF613, ZNF614, ZNF615, ZNF616, ZNF618, ZNF619, ZNF620, ZNF621,
ZNF622, ZNF623, ZNF625, ZNF625-ZNF20, ZNF626, ZNF627, ZNF628, ZNF629, ZNF638, ZNF639, ZNF641, ZNF644, ZNF646, ZNF649, ZNF652, ZNF653, ZNF654, ZNF658, ZNF662, ZNF664, ZNF667, ZNF668, ZNF669, ZNF670, ZNF670-ZNF695,
ZNF671, ZNF672, ZNF674, ZNF675, ZNF678, ZNF680, ZNF681, ZNF682, ZNF684, ZNF687, ZNF688, ZNF689, ZNF69, ZNF691, ZNF692, ZNF695, ZNF696, ZNF697, ZNF699, ZNF7, ZNF70, ZNF700, ZNF701, ZNF703, ZNF704,
ZNF706, ZNF707, ZNF708, ZNF709, ZNF71, ZNF710, ZNF713, ZNF714, ZNF717, ZNF721, ZNF724, ZNF726, ZNF736, ZNF737, ZNF74, ZNF740, ZNF746, ZNF747, ZNF749, ZNF75A, ZNF75D, ZNF76, ZNF761, ZNF763, ZNF764,
ZNF765, ZNF766, ZNF768, ZNF77, ZNF770, ZNF771, ZNF772, ZNF773, ZNF774, ZNF775, ZNF777, ZNF778, ZNF780A, ZNF780B, ZNF781, ZNF782, ZNF783, ZNF784, ZNF786, ZNF787, ZNF788P, ZNF789, ZNF79, ZNF790, ZNF791,
ZNF792, ZNF793, ZNF799, ZNF8, ZNF800, ZNF804A, ZNF805, ZNF808, ZNF81, ZNF813, ZNF816, ZNF821, ZNF823, ZNF827, ZNF829, ZNF83, ZNF830, ZNF836, ZNF837, ZNF839, ZNF84, ZNF841, ZNF843, ZNF845, ZNF846,
ZNF85, ZNF850, ZNF852, ZNF860, ZNF862, ZNF865, ZNF875, ZNF878, ZNF879, ZNF880, ZNF888, ZNF891, ZNF91, ZNF92, ZNFX1, ZNG1C, ZNG1E, ZNG1F, ZNHIT1, ZNHIT2, ZNHIT3, ZNHIT6, ZNRD2, ZNRF1, ZNRF2,
ZNRF3, ZP1, ZPBP, ZPLD1, ZPR1, ZRANB2, ZRANB3, ZRSR2, ZSCAN10, ZSCAN12, ZSCAN16, ZSCAN2, ZSCAN20, ZSCAN21, ZSCAN22, ZSCAN23, ZSCAN25, ZSCAN26, ZSCAN29, ZSCAN30, ZSCAN31, ZSCAN32, ZSCAN5A, ZSCAN9, ZSWIM1,
ZSWIM2, ZSWIM3, ZSWIM4, ZSWIM5, ZSWIM6, ZSWIM7, ZSWIM8, ZSWIM9, ZUP1, ZW10, ZWILCH, ZWINT, ZXDC, ZYG11B, ZYX, ZZEF1, ZZZ3
